# positive regulation of centriole elongation

Organism: Mus musculus
Source: Gene Ontology annotations
Aspect: biological process
Evidence codes: IBA biological aspect of ancestor; IEA electronic annotation; ISO sequence orthology; ISS sequence or structural similarity

Any process that activates or increases the frequency, rate or extent of centriole elongation.

Genes annotated directly (7):
- Ppp1r35 (protein phosphatase 1, regulatory subunit 35): involved in, ISS; IBA; IEA; ISO
- Cep120 (centrosomal protein 120): involved in, ISS; IEA; ISO
- Vps4b (vacuolar protein sorting 4B): involved in, IEA; ISO
- Cep295 (centrosomal protein 295): involved in, ISS; ISO
- Poc1b (POC1 centriolar protein B): involved in, ISS; IEA; ISO
- Ccdc15 (coiled-coil domain containing 15): involved in, ISS; ISO
- Cpap (centrosome assembly and centriole elongation protein): involved in, ISS; IEA; ISO

Identifier: GO:1903724
Synonyms: up regulation of centriole elongation; up-regulation of centriole elongation; upregulation of centriole elongation
Parent terms: is a positive regulation of centriole replication; is a regulation of centriole elongation
Regulates: positively regulates centriole elongation
